regulation of establishment or maintenance of cell polarity (GO:0032878)
Caenorhabditis elegans, WormEnrichr library GO Biological Process GeneRIF Predicted zscore

Set type: genes predicted for the term from their co-expression with genes already linked to it

Genes (200):
ced-9 unc-71 rbm-26 gck-4 cls-3 cnk-1 pbrm-1 M03C11.3 pqe-1 chd-3 dog-1 M01B12.4 gei-8 wnk-1 mtm-3 gex-3 vps-50 apc-17 citk-1 W04A8.6 mig-38 tmem-131 xpo-1 R04E5.8 dpy-28
vab-1 pqn-59 rsa-2 dpy-27 nurf-1 B0511.12 crb-1 icp-1 set-19 Y50D7A.8 spr-5 kin-4 ztf-6 apr-1 sur-2 T09B4.5 egl-27 coh-1 cmtr-1 sup-26 afd-1 spc-1 nhl-2 bltp-2 let-502
sax-7 let-418 mtm-5 cnt-2 ain-2 pkn-1 cdc-25.2 grld-1 lsy-12 snrp-200 pop-1 dpy-21 cam-1 jac-1 mab-20 sop-3 let-765 pqn-87 ani-1 F41H10.3 unc-34 him-1 ddr-2 plx-1 chd-7
ama-1 unc-40 rig-4 taf-2 sup-17 pygo-1 grdn-1 zfp-1 csk-1 lin-13 ebax-1 rbr-2 pqn-20 swsn-1 tres-1 zyg-9 maco-1 F12F6.1 gex-2 cdc-14 npp-3 daf-1 ptp-3 mask-1 F46H5.4
pis-1 nlr-1 src-1 sdc-3 mel-28 dhhc-8 npp-7 cdh-4 tam-1 bet-2 lgl-1 lron-11 jmjd-2 lin-59 swsn-4 syd-2 lst-6 rga-4 hrpu-1 ldb-1 skr-21 smc-4 phkb-1 K10C3.4 ced-11
mcd-1 bris-1 hmp-1 dpy-22 ing-3 prp-8 pqn-15 unc-26 vps-15 ppm-1.D mrck-1 scc-3 T26C12.3 baz-2 emb-5 cip-2A swsn-7 efn-4 unc-70 pqn-80 lat-1 spk-1 let-711 ten-1 mbk-2
let-526 ZK688.5 spat-3 top-2 cbp-1 par-3 dip-2 tlk-1 ced-4 phf-10 set-26 mel-11 ssl-1 sor-1 set-16 pqn-41 Y48G1C.8 C50F2.2 pole-1 C32D5.10 trr-1 pig-1 nosr-1 gei-4 smc-3
sax-3 rin-1 hmr-1 ccr-4 arid-1 tol-1 M04F3.5 pqn-65 tsct-2 lin-36 hrpa-1 igcm-3 ntl-9 attf-3 hmp-2 rho-1 fzr-1 unc-84 sam-10 magi-1 bet-1 F53B3.5 mep-1 C06B8.7 hrpr-1
